Organism: Arabidopsis thaliana
Source: Gene Ontology annotations
Aspect: molecular function
Evidence codes: IBA biological aspect of ancestor; IEA electronic annotation

Genes annotated directly (1):
- THFS (10-formyltetrahydrofolate synthetase): enables, IEA

Genes annotated directly: enables, IEA; IBA (4):
- AT4G00600 (Amino acid dehydrogenase family protein)
- AT2G38660 (Amino acid dehydrogenase family protein)
- EMB3127 (Amino acid dehydrogenase family protein)
- AT3G12290 (Amino acid dehydrogenase family protein)

GO term: methenyltetrahydrofolate cyclohydrolase activity
Catalysis of the reaction: 5,10-methenyltetrahydrofolate + H2O = 10-formyltetrahydrofolate.
Identifier: GO:0004477
Synonyms: 5,10-methenyl-THF cyclohydrolase activity
Parent terms: is a cyclohydrolase activity
